Organism: Homo sapiens
Source: DSigDB
Evidence: PubChem bioassay activity

Targets (4):
- AR (androgen receptor): Potency 17.3654 uM; AR Potency (uM) 68.5199 uM
- CYP19A1 (cytochrome P450 family 19 subfamily A member 1): Potency 48.5084 uM
- ESR1 (estrogen receptor 1): Potency 54.4273 uM; ER Potency (uM) 56.5566 uM
- NR1I2 (nuclear receptor subfamily 1 group I member 2): Potency 44.6684 uM

Compound: Hexaconazole
